# negative regulation of meiotic nuclear division

Organism: Saccharomyces cerevisiae S288C
Source: Gene Ontology annotations
Aspect: biological process
Evidence codes: IDA direct assay; IMP mutant phenotype; IPI physical interaction

Any process that stops, prevents, or reduces the frequency, rate or extent of meiosis.

Genes annotated directly (9):
- CPR1 (peptidylprolyl isomerase CPR1): involved in, IDA PMID:11711434
- HOS2 (histone deacetylase HOS2): involved in, IDA PMID:11711434; IMP PMID:11711434
- HOS4 (Hos4p): involved in, IDA PMID:11711434
- HST1 (histone deacetylase HST1): involved in, IDA PMID:11711434
- RME1 (Rme1p): involved in, IMP PMID:3513021
- SET3 (histone-binding protein SET3): involved in, IDA PMID:11711434; IMP PMID:11711434
- SIF2 (Sif2p): involved in, IDA PMID:11711434; IPI with SET3 PMID:11711434
- SNF3 (glucose sensor): involved in, IMP PMID:18616605
- SNT1 (Snt1p): involved in, IDA PMID:11711434

Complexes and other annotated entities (1):
- SET3C histone deacetylase complex: involved in, IDA PMID:11711434

Further genes annotated to more specific terms (15):
- RPD3 (histone deacetylase RPD3)
- DDC1 (Ddc1p)
- SET2 (histone methyltransferase SET2)
- SUM1 (Sum1p)
- DOT1 (histone methyltransferase DOT1)
- PSY4 (Psy4p)
- RED1 (Red1p)
- HOP1 (Hop1p)
- MEK1 (serine/threonine protein kinase MEK1)
- SWE1 (tyrosine protein kinase SWE1)
- ZIP1 (Zip1p)
- FPR3 (peptidylprolyl isomerase FPR3)
- PSY2 (Psy2p)
- PCH2 (Pch2p)
- PPH3 (phosphoprotein phosphatase PP4 catalytic subunit PPH3)

Identifier: GO:0045835
Synonyms: down regulation of meiosis; down-regulation of meiosis; downregulation of meiosis; negative regulation of meiosis
Parent terms: is a negative regulation of cell cycle process; is a regulation of meiotic nuclear division; is a negative regulation of meiotic cell cycle; is a negative regulation of nuclear division
Regulates: negatively regulates meiotic nuclear division
Child terms with annotated genes: negative regulation of reciprocal meiotic recombination (3); meiotic recombination checkpoint signaling (11); negative regulation of meiosis I (1)
